Organism: Homo sapiens
Source: KEA3, Cheng.PPI library
Content: binding partners compiled by Cheng and colleagues

Interacting proteins (30):
GRIA4, SMAD3, CHAT, RRAD, CABP2, SYN1, STAT1, EGFR, GRIN2B, CALM1, MALT1, CREM, RYR1, ACTN4, LRRC7, CUL3, TIAM1, PEA15, ATF1, ADCY3, SPR, TH, PLCB3, USP19, GRIA1,
SMAD4, MYLK, BCL10, ACTN2, RCHY1

Kinase: CAMK2G (calcium/calmodulin dependent protein kinase II gamma)
